Organism: Homo sapiens
Source: Enrichr library Rummagene transcription factors
Set type: gene sets mined from supplementary tables of open-access papers
Resource: https://rummagene.com/

Genes (14):
ZNF385A CD44 SIRT1 ING2 BCL2L12 CD74 ELL3 TAF9B MUC1 TRIAP1 HNRNPK MIF TAF9 KDM1A

Gene list: PMC7672319-mmc4.xlsx-ApoptosisMSigDB62 ORdeath-GO REGULATION OF INTRINSIC APOPTOTIC SIGNALING PATHWAY IN RESPONSE TO DNA DAMAGE BY P53 CLASS MEDIATOR TP53
Study: PMC7672319
